Disease: X-linked cone-rod dystrophy 3
Species: Danio rerio
Database: Alliance of Genome Resources disease annotations
Description: A cone-rod dystrophy that has material basis in mutation in the CACNA1F gene on chromosome Xp11.
Identifier: DOID:0111007
Synonyms: CORDX3
Parent terms: is a cone-rod dystrophy; is a X-linked recessive disease
Evidence codes: IEA electronic annotation

Associated genes (2):
- cacna1fa (calcium voltage-gated channel subunit alpha1 Fa): implicated via orthology, IEA based on CACNA1F (Hsa)
- cacna1fb (calcium voltage-gated channel subunit alpha1 Fb): implicated via orthology, IEA based on CACNA1F (Hsa)
